spliceosomal complex disassembly
Drosophila melanogaster, Gene Ontology annotations

Disassembly of a spliceosomal complex with the ATP-dependent release of the product RNAs, one of which is composed of the joined exons. In cis splicing, the other product is the excised sequence, often a single intron, in a lariat structure.

Identifier: GO:0000390
Synonyms: spliceosome complex disassembly
Parent terms: is a protein-RNA complex disassembly; part of mRNA splicing, via spliceosome
Aspect: biological process
Evidence codes: IBA biological aspect of ancestor; IEA electronic annotation

Genes annotated directly (3):
- CG1965 (uncharacterized protein): involved in, IEA
- CG17187 (uncharacterized protein): involved in, IBA
- sip1 (septin interacting protein 1): involved in, IEA; IBA
